COPI-independent Golgi-to-ER retrograde traffic
Homo sapiens, miEAA, miRPathDB Reactome mature

microRNAs (16):
hsa-miR-576-5p, hsa-miR-15b-5p, hsa-miR-3613-3p, hsa-miR-3935, hsa-miR-4475, hsa-miR-497-5p, hsa-miR-6853-3p, hsa-miR-424-5p, hsa-miR-135a-5p, hsa-miR-149-5p, hsa-miR-195-5p, hsa-miR-3152-3p, hsa-miR-15a-5p, hsa-miR-323a-3p, hsa-miR-4263, hsa-miR-6716-5p
